Organism: Homo sapiens
Source: ChEA3 tissue library, liver
Content: genes co-expressed with the factor in samples of this tissue

Co-expressed genes (300):
A1CF, ABCA6, SLC41A2, AR, SORBS2, ACSM2A, ACSM2B, SRD5A1, SMIM14, GLYAT, XYLB, BHMT2, CYP2C9, CYP2C8, CIDEB, SCP2, ABCC9, EHHADH, TTPA, CYP4V2, AGMO, ACADL, PIK3C2G, SOX5, SLC2A2,
GYS2, CYP2J2, PCCA, PON1, SAR1B, TUBE1, PDE3B, BCKDHB, AZGP1, CBR4, TAPT1, SERPINC1, GATM, PBLD, C8B, RUNDC3B, CFAP57, SLC22A1, PON3, ADH6, SPRYD4, CDO1, CYP4A22, KLKB1, CHN2,
DBT, RP11-959F10.6, KMO, IQGAP2, FMO4, PIPOX, CTSO, BAAT, NAT2, TMEM220, ACADM, HSD17B6, CAT, CPN2, ARG1, ALDH8A1, ASPA, DMGDH, SHMT1, DHTKD1, TLCD4, MASP1, NADK2, ARID4A, MMUT,
HRG, SLC22A25, MPDZ, ARHGEF26, HAO1, AIG1, CYP4A11, ABCA8, C6, CYP8B1, DMRTA1, RIDA, CFHR2, TDO2, GAS2, FYB2, GLYATL1, ADH1B, BLNK, HSD17B4, NR1H4, IGF1, NFIB, MASP2, PNPO,
DPYS, SERPING1, ACAA2, CYP3A5, SLC38A4, MMAA, SLC46A3, FMO3, LARP1B, ADI1, CYP39A1, PANK1, FAM47E, LDLRAD4, ST3GAL6, C1S, SLC10A1, SEPSECS, ALDH2, DAO, HMGCS2, ACBD5, GBP7, KNG1, ADH4,
ACAT1, HSDL2, PER3, L3MBTL4, ACOX1, MBL2, LONP2, ADK, SORL1, INHBC, TPMT, TMT1A, SLC25A13, SLC35D1, ACOT12, ALDH5A1, CYB5A, CYP4F2, AADAT, CLYBL, UPB1, F9, RAPGEF4, HOMER2, ZNF385B,
XDH, MOGAT2, CNTLN, F8, HLF, AASS, ALDH6A1, BCHE, GHR, GBA3, N4BP2L1, THNSL1, IYD, CYP4F3, ABCA9, MAT1A, PAH, ADH1A, BHMT, RMDN1, CFH, AADAC, SLC35A3, RNF180, ADH1C,
GPHN, ACADSB, SLCO1B3, LRRC2, HSD11B1, MYO16, AK3, HIBADH, HNMT, SLC47A1, NIT2, MTARC2, TMEM192, SLC27A2, FBP1, SFXN2, COLEC10, OTC, SUCLG2, ENTPD5, DNASE1L3, GPLD1, DNAJC25, GIPC2, HAO2,
AFM, C1R, ALDOB, ANKRD20A19P, FOLH1, HSD17B13, TSHR, RDH16, GPD1, GC, RMDN2, CCDC125, PRRG4, F11, PHYH, EDNRB, EPB41L4B, PUS10, CPED1, APOL6, KCND3, BCO2, ADRA1A, ENPEP, LEAP2,
CD302, PURA, ACSM3, APOF, ADHFE1, MCCC2, SULT2A1, AKR1D1, SLC16A2, USF3, ETNPPL, PGM1, MTHFD1, SLC10A5, BBOX1, CYP2C18, PAIP2B, UGP2, ARK2C, ISOC1, ACSL1, GFRA1, NUGGC, SLC27A5, TRPM8,
CPEB3, MICU3, ETFBKMT, ANGPTL6, C9, GRHPR, PSD3, SLCO1B1, MTARC1, RORA, SRD5A2, MAP3K2, DECR1, HPR, C8A, MS4A6A, MYO1B, FNIP2, PXMP2, WWP1, USH2A, SLC25A20, DPYD, VWA8, AGXT2,
ZNF680, ETFRF1, PRG4, SERPINA4, CPB2, PID1, ENOSF1, ACSM5, NAAA, CFHR4, PPP1R3B, HMGCL, NR5A2, LPAL2, RASGEF1B, PEX11A, EPHX2, GNE, DNAJC16, QDPR, NNT, EVA1A, CLN5, RANBP3L, AQP9

Transcription factor: NFIA (nuclear factor I A)
